Organism: Homo sapiens
Source: Rat Genome Database disease ontology annotations
Evidence codes: IAGP association of genotype and phenotype

Genes annotated directly (3):
- BAAT (bile acid-CoA:amino acid N-acyltransferase): IAGP from ClinVar; IAGP from ClinVar PMID:17495420; IAGP from ClinVar PMID:25741868
- EPHX1 (epoxide hydrolase 1): IAGP from ClinVar PMID:25741868
- TJP2 (tight junction protein 2): IAGP from OMIM; IAGP from ClinVar PMID:12704386; IAGP from ClinVar PMID:24033266; 2 more

Disease: familial hypercholanemia 1
A steroid inherited metabolic disorder characterized by elevated concentrations of bile acids (usually conjugated), itching, and fat malabsorption, leading to poor overall growth and deficiencies of fat-soluble vitamins that has material basis in homozygous mutation in the TJP2 gene on chromosome 9q21.
Identifier: DOID:0061181
Synonyms: FHCA1
Parent terms: is a autosomal recessive disease; is a Familial Hypercholanemia
